Organism: Homo sapiens
Source: Harmonizome dataset GeneRIF Biological Term Annotations
Set type: biological term
Association: gene-biological term associations from literature-supported statements describing functions of genes
Measurement: association by literature curation

Genes (10):
ARG1, GPC3, ZDHHC14, MET, HIF1A, RHOA, ARAP3, HGF, MIR143, TIMP3

Gene list: scirrhous
